epithelium development
Mus musculus, Gene Ontology annotations

The process whose specific outcome is the progression of an epithelium over time, from its formation to the mature structure. An epithelium is a tissue that covers the internal or external surfaces of an anatomical structure.

Identifier: GO:0060429
Parent terms: is a tissue development; is a animal gross anatomical part developmental process
Child terms with annotated genes: neural plate development (14); morphogenesis of an epithelium (574); endothelium development (116); retinal pigment epithelium development (13); neural tube development (197); epithelial cell differentiation (688); embryonic heart tube development (97); oviduct epithelium development (5); pericardium development (28); lung epithelium development (47); somite development (87); seminal vesicle epithelium development (1); mammary gland epithelium development (69); renal tubule development (106); otic vesicle development (15); kidney epithelium development (162); ureter urothelium development (2); skin epidermis development (151); epithelium regeneration (1)
Aspect: biological process
Further genes annotated only to more specific terms: 1255
Evidence codes: IBA biological aspect of ancestor; IDA direct assay; IEA electronic annotation; IEP expression pattern; IMP mutant phenotype

Genes annotated directly (16):
- Errfi1 (ERBB receptor feedback inhibitor 1): acts upstream of or within, IMP PMID:16819504
- Mansc4 (MANSC domain containing 4): involved in, IBA
- Hpn (hepsin): involved in, IEP (occurs in colon) PMID:8346233
- Snai2 (snail family zinc finger 2): involved in, IMP PMID:18716062
- Rarg (retinoic acid receptor, gamma): acts upstream of or within, IMP (results in development of epithelium of seminal vesicle) PMID:8388780; IMP (results in development of Harderian gland epithelium) PMID:8388780
- Ascl3 (achaete-scute family bHLH transcription factor 3): involved in, IMP (occurs in olfactory epithelium) PMID:27910949; IEA
- Foxj1 (forkhead box J1): involved in, IEP (occurs in choroid plexus epithelial cell) PMID:9096351
- Nfix (nuclear factor I/X): involved in, IMP PMID:18477394
- Hnf1b (HNF1 homeobox B): acts upstream of or within, IMP PMID:18635606
- Lhx1 (LIM homeobox protein 1): involved in, IMP PMID:14695376
- Bmp4 (bone morphogenetic protein 4): acts upstream of or within, IDA (results in development of tooth) PMID:8898217
- Chd7 (chromodomain helicase DNA binding protein 7): acts upstream of or within, IMP (results in development of main olfactory bulb) PMID:19279158
- Spint1 (serine protease inhibitor, Kunitz type 1): involved in, IBA
- Ext1 (exostosin glycosyltransferase 1): acts upstream of or within, IMP PMID:26024086; IMP (part of stomach development) PMID:29700203
- Krt12 (keratin 12): acts upstream of or within, IMP PMID:8977471
- Krt8 (keratin 8): involved in, IDA PMID:11514590

Genes annotated directly: involved in, IEA (11):
- Ascl4 (achaete-scute family bHLH transcription factor 4)
- Ascl5 (achaete-scute family bHLH transcription factor 5)
- Bmp5 (bone morphogenetic protein 5)
- Cdhr2 (cadherin-related family member 2)
- Hey1 (hairy/enhancer-of-split related with YRPW motif 1)
- Hey2 (hairy/enhancer-of-split related with YRPW motif 2)
- Heyl (hairy/enhancer-of-split related with YRPW motif-like)
- Lrp2 (low density lipoprotein receptor-related protein 2)
- Pdx1 (pancreatic and duodenal homeobox 1)
- Plxna2 (plexin A2)
- Plxna4 (plexin A4)
